Organism: Homo sapiens
Source: Enrichr library CellMarker Augmented 2021
Set type: marker genes of a cell type
Resource: http://biocc.hrbmu.edu.cn/CellMarker/

Genes (100):
LINGO1, RCOR2, GJA1, FIGN, ZNF423, GLI3, P3H3, EFNB3, PRTG, ADCY6, EMILIN3, LIFR, SLIT2, FKBP10, FSTL1, FLNC, PTPN21, OBSL1, NES, TUSC3, FBXL7, RAI14, CALD1, SFRP1, GLI2,
FRAS1, AIF1L, MAP1B, ADAMTS7, FBLN1, NXN, FNDC4, AMOTL2, CSRP2, SYDE1, DZIP1, COL2A1, PCDHB15, FRZB, TSPAN11, LRP6, COL4A2, ALDH7A1, MFAP2, MARK1, CNN3, ANTXR1, AKAP12, FAT1, MCAM,
CAP2, CHST3, COL4A5, COL4A6, SGCE, PXDN, IGDCC4, YAP1, TEAD2, COL5A2, RBFOX2, FERMT2, GPR161, NFATC4, PCGF2, ASAP3, LRCH2, PCDH18, ENAH, COL4A1, MAGI1, MYH10, MID1, LRP4, CRMP1,
SERPINH1, ADGRL2, KIF7, BCAR1, TEAD1, PKDCC, MEX3A, LRIG3, MPDZ, PHLDB1, LAMB1, ARHGEF25, NCKAP1, SMARCA1, DAB2IP, TMEM98, ROBO1, GPC6, CDH2, TENM3, SMO, PTPRG, COL27A1, TUBB2B, PLS3

Gene set: Cartilage Progenitor cell:Cartilage
